Organism: Schizosaccharomyces pombe
Source: Gene Ontology annotations
Aspect: molecular function
Evidence codes: IBA biological aspect of ancestor

Genes annotated directly (2):
- gpd1: enables, IBA
- gpd2: enables, IBA

GO term: glycerol-3-phosphate dehydrogenase [NAD(P)+] activity
Catalysis of the reaction: sn-glycerol 3-phosphate + NAD(P)+ = glycerone phosphate + NAD(P)H + H+.
Identifier: GO:0047952
Synonyms: glycerol phosphate dehydrogenase (nicotinamide adenine dinucleotide (phosphate)) activity; glycerol-3-phosphate dehydrogenase (NAD(P)+) activity
Parent terms: is a oxidoreductase activity, acting on the CH-OH group of donors, NAD or NADP as acceptor
Child terms with annotated genes: glycerol-3-phosphate dehydrogenase (NAD+) activity (2)
